# Bifid uvula

Organism: Homo sapiens
Source: Orphanet rare diseases and associated genes

Bifid uvula is a fissure type embryopathy affecting the uvula at the back of the soft palate.

Associated genes (2):
- GRHL3 (grainyhead like transcription factor 3): major susceptibility factor, PMID:27018472 PMID:27018475
- UBB (ubiquitin B): candidate gene tested, (not yet assessed) PMID:17468296

Identifier: ORPHA:99771
Parent terms: is a Cleft palate
